microRNA set: NONHSAG023091
Species: Homo sapiens
Database: miEAA, NPInter mature

microRNAs (12):
hsa-miR-146b-5p, hsa-miR-375-3p, hsa-miR-146a-3p, hsa-miR-212-5p, hsa-miR-204-3p, hsa-miR-7153-5p, hsa-miR-493-5p, hsa-miR-1224-3p, hsa-miR-760, hsa-miR-211-3p, hsa-miR-708-3p, hsa-miR-532-3p
